Erythrocebus patas: curated Gene Ontology annotations
Source: UniProt-GOA
Evidence codes: ISS sequence or structural similarity

Golgi apparatus (cellular component, GO:0005794)
- PRNP (Major prion protein): located in, ISS

P-body (cellular component, GO:0000932)
- TRIM5 (Tripartite motif-containing protein 5): located in, ISS
- APOBEC3G (DNA dC->dU-editing enzyme APOBEC-3G): located in, ISS

chromosome (cellular component, GO:0005694)
- PRM2 (Protamine-2): located in, ISS

cytoplasm (cellular component, GO:0005737)
- TRIM5: located in, ISS
- APOBEC3G: located in, ISS

cytoplasmic ribonucleoprotein granule (cellular component, GO:0036464)
- TRIM5: located in, ISS

cytosol (cellular component, GO:0005829)
- SNCA (Alpha-synuclein): located in, ISS

external side of plasma membrane (cellular component, GO:0009897)
- CCR5 (C-C chemokine receptor type 5): located in, ISS

extracellular region (cellular component, GO:0005576)
- ASIP (Agouti-signaling protein): located in, ISS
- SNCA: located in, ISS

membrane (cellular component, GO:0016020)
- SNCA: located in, ISS

membrane raft (cellular component, GO:0045121)
- PRNP: colocalizes with, ISS

mitochondrion (cellular component, GO:0005739)
- TAZ (Tafazzin): located in, ISS

nucleus (cellular component, GO:0005634)
- PRM2: located in, ISS
- TRIM5: located in, ISS
- SNCA: located in, ISS
- APOBEC3G: located in, ISS

plasma membrane (cellular component, GO:0005886)
- CCR5: located in, ISS
- CD4 (T-cell surface glycoprotein CD4): located in, ISS
- PRNP: located in, ISS
- MC1R (Melanocyte-stimulating hormone receptor): located in, ISS

ribonucleoprotein complex (cellular component, GO:1990904)
- APOBEC3G: part of, ISS

sarcoplasm (cellular component, GO:0016528)
- MB (Myoglobin): located in, ISS

synapse (cellular component, GO:0045202)
- SNCA: located in, ISS

T cell differentiation (biological process, GO:0030217)
- CD4: involved in, ISS PMID:1533274

T cell selection (biological process, GO:0045058)
- CD4: involved in, ISS PMID:9551897

activation of innate immune response (biological process, GO:0002218)
- TRIM5: involved in, ISS

cardiolipin acyl-chain remodeling (biological process, GO:0035965)
- TAZ: involved in, ISS

cardiolipin metabolic process (biological process, GO:0032048)
- TAZ: involved in, ISS

defense response to virus (biological process, GO:0051607)
- APOBEC3G: involved in, ISS

melanin biosynthetic process (biological process, GO:0042438)
- ASIP: involved in, ISS

negative regulation of adenylate cyclase-activating G protein-coupled receptor signaling pathway (biological process, GO:0106072)
- ASIP: involved in, ISS

positive regulation of MAPK cascade (biological process, GO:0043410)
- TRIM5: involved in, ISS

positive regulation of canonical NF-kappaB signal transduction (biological process, GO:0043123)
- TRIM5: involved in, ISS

positive regulation of cholesterol efflux (biological process, GO:0010875)
- APOA1 (Apolipoprotein A-I): involved in, ISS

positive regulation of phagocytosis (biological process, GO:0050766)
- APOA1: involved in, ISS

positive regulation of phospholipid efflux (biological process, GO:1902995)
- APOA1: involved in, ISS

protein K63-linked ubiquitination (biological process, GO:0070534)
- TRIM5: involved in, ISS

protein stabilization (biological process, GO:0050821)
- APOA1: involved in, ISS

regulation of lipopolysaccharide-mediated signaling pathway (biological process, GO:0031664)
- TRIM5: involved in, ISS

removal of superoxide radicals (biological process, GO:0019430)
- MB: involved in, ISS

spermatogenesis (biological process, GO:0007283)
- PRM2: involved in, ISS

transposable element silencing (biological process, GO:0010526)
- APOBEC3G: involved in, ISS

C-C chemokine receptor activity (molecular function, GO:0016493)
- CCR5: enables, ISS

MHC class II protein complex binding (molecular function, GO:0023026)
- CD4: enables, ISS

copper ion binding (molecular function, GO:0005507)
- PRNP: enables, ISS
- SNCA: enables, ISS

cytidine deaminase activity (molecular function, GO:0004126)
- APOBEC3G: enables, ISS

identical protein binding (molecular function, GO:0042802)
- SNCA: enables, ISS

nitrite reductase activity (molecular function, GO:0098809)
- MB: enables, ISS

oxygen carrier activity (molecular function, GO:0005344)
- MB: enables, ISS

pattern recognition receptor activity (molecular function, GO:0038187)
- TRIM5: enables, ISS

peroxidase activity (molecular function, GO:0004601)
- MB: enables, ISS

protein homodimerization activity (molecular function, GO:0042803)
- APOA1: enables, ISS

receptor antagonist activity (molecular function, GO:0048019)
- ASIP: enables, ISS

type 1 melanocortin receptor binding (molecular function, GO:0070996)
- ASIP: enables, ISS

ubiquitin-protein transferase activity (molecular function, GO:0004842)
- TRIM5: enables, ISS
